Organism: Saccharomyces cerevisiae S288C
Source: Saccharomyces Genome Database phenotype annotations

Genes whose perturbation gives this phenotype (5):
- GPI11 (mannose-ethanolamine phosphotransferase GPI11): null, heterozygous diploid, systematic mutation set PMID:14718172
- HOI1 (lipid homeostasis maintenance protein HOI1): null, heterozygous diploid, systematic mutation set PMID:14718172
- PAM17 (Pam17p): null, heterozygous diploid, systematic mutation set PMID:14718172
- PRP22 (DEAH-box ATP-dependent RNA helicase PRP22): null, heterozygous diploid, systematic mutation set PMID:14718172
- SCW10 (putative family 17 glucosidase): null, heterozygous diploid, systematic mutation set PMID:14718172

Phenotype: resistance to chemicals: decreased (efavirenz)
Parent terms: is a resistance to chemicals: decreased
